GO term: TFIIE-class transcription factor complex binding
Species: Saccharomyces cerevisiae S288C
Database: Gene Ontology annotations
Description: Binding to a general RNA polymerase II transcription factor belonging to the TFIIE complex, one of the factors involved in formation of the preinitiation complex (PIC) by RNA polymerase II.
Identifier: GO:0001095
Synonyms: TFIIE-class transcription factor binding
Parent terms: is a RNA polymerase II general transcription initiation factor binding
Aspect: molecular function
Evidence codes: IDA direct assay

Genes annotated directly (1):
- GAL11 (Gal11p): enables, IDA PMID:8790357
